Disease: Kleefstra syndrome 2
Species: Homo sapiens
Database: GenCC gene-disease validity submissions
Identifier: MONDO:0054701

Genes (1):
- KMT2C (lysine methyltransferase 2C): definitive (autosomal dominant, Ambry Genetics); moderate (autosomal dominant, Illumina) PMID:25326635 PMID:29069077; strong (autosomal dominant, Labcorp Genetics (formerly Invitae)) PMID:22726846 PMID:23375656; strong (autosomal dominant, G2P) PMID:29069077 PMID:29276005; 1 more
